microRNA set: GO0072112 glomerular visceral epithelial cell differentiation
Species: Mus musculus
Database: miEAA, miRWalk GO mature

microRNAs (4):
- mmu-miR-9-5p
- mmu-miR-122-5p
- mmu-miR-124-3p
- mmu-miR-34b-5p
